Drugs and their targets in the Therapeutic Target Database (DSigDB)
Organism: Homo sapiens
Each line gives the genes, then the name.

inhibitor of ACHE -> CHEMBL442287
inhibitor of ACHE, BCHE -> haloxysterol D
inhibitor of ACHE, BCHE -> MEMOQUIN
inhibitor of ACHE, BCHE -> (-)-Tolserine
inhibitor of ACHE, BCHE -> lawsaritol
inhibitor of ACHE, BCHE -> CHF-2819
inhibitor of ACHE, BCHE -> huprine x
inhibitor of ACHE, BCHE -> Methylphosphinic acid
inhibitor of ACHE, BCHE -> haloxysterol C
inhibitor of ACHE, BCHE -> Xanthostigmine
inhibitor of ACHE, BCHE -> haloxysterol B
inhibitor of ACHE, BCHE -> CHEMBL536047
inhibitor of ACHE, BCHE -> tolserine
inhibitor of ACHE, BCHE -> Phenserine
inhibitor of ACHE, BCHE -> Eptastigmine
inhibitor of ACHE, BCHE -> (-)-Phenserine
inhibitor of ACHE, BCHE -> Caproctamine HCl
inhibitor of ACHE, BCHE -> p-benzoquinone
inhibitor of ACHE, BCHE -> haloxysterol A
inhibitor of ACHE, BCHE -> iso-OMPA
inhibitor of ACHE, BCHE -> LIPOCRINE
inhibitor of ACHE, BCHE -> Galantamine hydrobromide
inhibitor of ACHE, BCHE -> (-)-Cymserine
inhibitor of ACHE, BCHE -> CAPROCTAMINE
inhibitor of ACHE, CA2 -> Methylphosphonic acid
inhibitor of ACHE, F10 -> PYRIDOSTIGMINE BROMIDE
inhibitor of ACHE, FAAH, CNR1 -> IDFP
inhibitor of ACHE, FAAH, CNR1 -> Chlorpyrifos oxon
inhibitor of ACLY -> CHEMBL118715
inhibitor of ACLY -> CHEMBL324097
inhibitor of ACO2 -> Tricarballylic acid
inhibitor of ACO2 -> methylisocitrate
inhibitor of ACO2 -> 1,2,3-Propanetricarboxylic acid, 2-[(trimethylsilyl)oxy]-, tris(trimethylsilyl) ester
inhibitor of ACO2 -> ATH
inhibitor of ACO2 -> Aconitate Ion
inhibitor of ACVRL1; drug s of ACVRL1 -> N-(5-bromo-2-methylpyridin-4-yl)acetamide
inhibitor of ADA -> CHEMBL418074
inhibitor of ADA; drug s of ADA -> pentostatin
inhibitor of ADA -> 3-(6-Amino-purin-9-yl)-4-butoxy-butan-2-ol
inhibitor of ADA -> CHEMBL311182
